Langerhans cells, Skin
Mus musculus, singleCellBase

Papers: Murine HSCs contribute actively to native hematopoiesis but with reduced differentiation capacity upon aging
Tissue: Skin

Markers, PMID 30561324 (3):
- F4
- Ptprc (protein tyrosine phosphatase receptor type C)
- Zfp120 (zinc finger protein 120)
